Pathway: somatostatin signaling pathway
Species: Rattus norvegicus
Database: Rat Genome Database Pathway Ontology annotations
Description: Somatostatin signaling through its receptors regulates processes such as proliferation, secretion and motility via inhibition of growth hormone and factor. The potential anti-tumor activity of somatostatin has led to the development and clinical use of its analogs.
Identifier: PW:0000579
Parent terms: is a peptide and protein hormone signaling pathway
Evidence codes: IDA direct assay; IEP expression pattern; IMP mutant phenotype

Genes annotated directly (7):
- Grk2 (G protein-coupled receptor kinase 2): IEP PMID:23073237
- Jak2 (Janus kinase 2): IMP PMID:17021051
- Ptpn11 (protein tyrosine phosphatase, non-receptor type 11): IDA PMID:17021051
- Ptprj (protein tyrosine phosphatase, receptor type, J): IDA PMID:17021051
- Src (SRC proto-oncogene, non-receptor tyrosine kinase): IDA PMID:17021051
- Sst (somatostatin): IDA PMID:17021051
- Sstr1 (somatostatin receptor 1): IDA PMID:17021051
